Organism: Mus musculus
Source: PathWhiz, Enrichment Map gene sets
Note: members projected from human orthologs

Genes (17):
Bad, Bcl2l1, Cbl, Cdkn1b, Crk, Crkl, Gab2, Grb2, Jak2, Mdm2, Mtor, Myc, Pik3r1, Skp2, Sos1, Stat5a, Trp53

Pathway: Dasatinib Inhibition of BCR-ABL
Identifier: PW032594
